# MP_ABNORMAL_MITOCHONDRIAL_MATRIX_MORPHOLOGY

Organism: Mus musculus
Source: MSigDB 2026.2.Mm, Mammalian Phenotype Ontology

any structural anomaly of the gel-like material, with considerable fine structure, that lies in the matrix space, or lumen, of a mitochondrion, and contains the enzymes of the tricarboxylic acid cycle and, in some organisms, the enzymes concerned with fatty acid oxidation

Members (10):
- Acad8 (acyl-Coenzyme A dehydrogenase family, member 8)
- Atp5if1 (ATP synthase inhibitory factor subunit 1)
- Chchd10 (coiled-coil-helix-coiled-coil-helix domain containing 10)
- Chchd2 (coiled-coil-helix-coiled-coil-helix domain containing 2)
- Cluh (clustered mitochondria homolog)
- Erp44 (endoplasmic reticulum protein 44)
- Hoxa11os (homeobox A11, opposite strand)
- Immt (inner membrane protein, mitochondrial)
- Npc1 (NPC intracellular cholesterol transporter 1)
- Slc8a1 (solute carrier family 8 (sodium/calcium exchanger), member 1)

Exact source: MP:0011637
